# osteosclerosis

Organism: Homo sapiens
Source: Alliance of Genome Resources disease annotations
Evidence codes: IAGP association of genotype and phenotype; IEA electronic annotation

A bone remodeling disease that results in abnormal elevated bone density or mass.

Associated genes (2):
- MICA (MHC class I polypeptide-related sequence A): marker via orthology, IEA based on Mill1 (Rno)
- SLC39A14 (solute carrier family 39 member 14): implicated, IAGP

Further genes annotated to more specific terms (36):
- AMER1 (APC membrane recruitment protein 1)
- ANKH (ANKH inorganic pyrophosphate transport regulator)
- ATP6V0A1 (ATPase H+ transporting V0 subunit a1)
- ATP6V0A2 (ATPase H+ transporting V0 subunit a2)
- ATP6V0A4 (ATPase H+ transporting V0 subunit a4)
- AXIN1 (axin 1)
- CA2 (carbonic anhydrase 2)
- CCDC154 (coiled-coil domain containing 154)
- CLCN3 (Cl-/H+ antiporter 3)
- CLCN4 (Cl-/H+ antiporter 4)
- CLCN5 (Cl-/H+ antiporter 5)
- CLCN7 (Cl-/H+ antiporter 7)
- CSF1 (colony stimulating factor 1)
- CSF1R (colony stimulating factor 1 receptor)
- ELN (elastin)
- GHR (growth hormone receptor)
- GJA1 (gap junction protein alpha 1)
- IKBKG (inhibitor of nuclear factor kappa B kinase regulatory subunit gamma)
- LEMD3 (LEM domain containing 3)
- LRP5 (LDL receptor related protein 5)
- LRP6 (LDL receptor related protein 6)
- LRRK1 (leucine rich repeat kinase 1)
- MAP2K1 (mitogen-activated protein kinase kinase 1)
- MITF (melanocyte inducing transcription factor)
- OSTM1 (osteoclastogenesis associated transmembrane protein 1)
- PLEKHM1 (pleckstrin homology and RUN domain containing M1)
- POLR3B (RNA polymerase III subunit B)
- SLC4A2 (solute carrier family 4 member 2)
- SNX10 (sorting nexin 10)
- SOST (sclerostin)
- TCIRG1 (T cell immune regulator 1, ATPase H+ transporting V0 subunit a3)
- TGFB1 (transforming growth factor beta 1)
- TGFB2 (transforming growth factor beta 2)
- TMEM53 (transmembrane protein 53)
- TNFRSF11A (TNF receptor superfamily member 11a)
- TNFSF11 (TNF superfamily member 11)

Identifier: DOID:4254
Synonyms: osteoscleroses
Parent terms: is a bone remodeling disease
Child terms with annotated genes: hypomyelinating leukodystrophy 8 (1); osteopathia striata with cranial sclerosis (1); craniodiaphyseal dysplasia (3); craniometaphyseal dysplasia (2); Worth syndrome (1); osteosclerotic metaphyseal dysplasia (1); Osteopoikilosis (2); osteopetrosis (24); melorheostosis (1); Camurati-Engelmann disease (3)
